# pontocerebellar hypoplasia

Organism: Homo sapiens
Source: Rat Genome Database disease ontology annotations
Evidence codes: EXP inferred from experiment; IAGP association of genotype and phenotype

A neurodegenerative disease that is characterized by underdevelopment of the pons and cerebellum.

Genes annotated directly (12):
- AMPD2 (adenosine monophosphate deaminase 2): IAGP from ClinVar PMID:23911318; IAGP from ClinVar PMID:25741868
- ARHGAP39 (Rho GTPase activating protein 39): IAGP from ClinVar PMID:25741868
- CDC40 (cell division cycle 40): IAGP from ClinVar PMID:33220177
- EXOSC3 (exosome component 3): IAGP from ClinVar PMID:18414213; IAGP from ClinVar PMID:22544365
- EXOSC9 (exosome component 9): IAGP from ClinVar PMID:25741868
- HEATR5B (HEAT repeat containing 5B): IAGP from ClinVar PMID:25741868
- PPIL1 (peptidylprolyl isomerase like 1): IAGP from ClinVar PMID:33220177
- RARS2 (arginyl-tRNA synthetase 2, mitochondrial): IAGP from ClinVar PMID:20635367; IAGP from ClinVar PMID:22569581
- TOE1 (target of EGR1, exonuclease): EXP from CTD PMID:28092684
- TSEN2 (tRNA splicing endonuclease subunit 2): IAGP from ClinVar; IAGP from ClinVar PMID:18414213; IAGP from ClinVar PMID:18711368; 2 more
- TSEN34 (tRNA splicing endonuclease subunit 34): IAGP from ClinVar PMID:18414213; IAGP from ClinVar PMID:25741868
- TSEN54 (tRNA splicing endonuclease subunit 54): IAGP from ClinVar PMID:17576681; IAGP from ClinVar PMID:18414213; IAGP from ClinVar PMID:20952379; 2 more

Further genes annotated to more specific terms (16):
- ATAD3A (ATPase family AAA domain containing 3A)
- CHMP1A (charged multivesicular body protein 1A)
- CLP1 (cleavage factor polyribonucleotide kinase subunit 1)
- COASY (Coenzyme A synthase)
- EXOSC1 (exosome component 1)
- EXOSC8 (exosome component 8)
- MINPP1 (multiple inositol-polyphosphate phosphatase 1)
- PCLO (piccolo presynaptic cytomatrix protein)
- PRDM13 (PR/SET domain 13)
- SEPSECS (Sep (O-phosphoserine) tRNA:Sec (selenocysteine) tRNA synthase)
- SLC25A46 (solute carrier family 25 member 46)
- TBC1D23 (TBC1 domain family member 23)
- TSEN15 (tRNA splicing endonuclease subunit 15)
- VPS51 (VPS51 subunit of GARP complex)
- VPS53 (VPS53 subunit of GARP complex)
- VRK1 (VRK serine/threonine kinase 1)

Identifier: DOID:0060264
Synonyms: congenital pontocerebellar hypoplasia; PCH; PONTONEOCEREBELLAR HYPOPLASIA
Parent terms: is a neurodegenerative disease; is a cerebellar disease
Child terms with annotated genes: pontocerebellar hypoplasia type 3 (1); pontocerebellar hypoplasia type 4 (1); pontocerebellar hypoplasia type 5 (1); pontocerebellar hypoplasia type 6 (1); pontocerebellar hypoplasia type 7 (1); pontocerebellar hypoplasia type 8 (1); pontocerebellar hypoplasia type 9 (1); pontocerebellar hypoplasia type 10 (1); neonatal lethal pontocerebellar hypoplasia, hypotonia, and respiratory insufficiency syndrome (1); pontocerebellar hypoplasia type 1 (11); pontocerebellar hypoplasia type 11 (1); pontocerebellar hypoplasia type 14 (1); pontocerebellar hypoplasia type 15 (1); pontocerebellar hypoplasia type 12 (1); pontocerebellar hypoplasia type 2 (6); pontocerebellar hypoplasia type 13 (1); pontocerebellar hypoplasia type 16 (1); pontocerebellar hypoplasia type 17 (1)
